tumor necrosis factor receptor superfamily binding
Homo sapiens, Harmonizome dataset GO Molecular Function Annotations 2023

Interacting selectively and non-covalently with any member of the tumor necrosis factor receptor superfamily. (Gene Ontology, GO_0032813)

Link: http://amigo.geneontology.org/amigo/term/GO:0032813
Set type: molecular function
Association: gene-molecular function associations from curated gene annotations
Measurement: association by literature curation

Genes (28):
- SIVA1 (SIVA1 apoptosis inducing factor)
- BID (BH3 interacting domain death agonist)
- TNFSF18 (TNF superfamily member 18)
- RIPK1 (receptor interacting serine/threonine kinase 1)
- TRAF1 (TNF receptor associated factor 1)
- TMBIM1 (transmembrane BAX inhibitor motif containing 1)
- CASP8AP2 (caspase 8 associated protein 2)
- TRAF3 (TNF receptor associated factor 3)
- TRAF2 (TNF receptor associated factor 2)
- TNFSF9 (TNF superfamily member 9)
- STAT1 (signal transducer and activator of transcription 1)
- NOL3 (nucleolar protein 3)
- FEM1B (fem-1 homolog B)
- TRAF4 (TNF receptor associated factor 4)
- FADD (Fas associated via death domain)
- DAB2IP (DAB2 interacting protein)
- ETFA (electron transfer flavoprotein subunit alpha)
- EDA (ectodysplasin A)
- TNFSF11 (TNF superfamily member 11)
- TNF (tumor necrosis factor)
- TRIM37 (tripartite motif containing 37)
- HSP90B2P (heat shock protein 90 beta family member 2, pseudogene)
- CD40LG (CD40 ligand)
- MYD88 (MYD88 innate immune signal transduction adaptor)
- TRAF6 (TNF receptor associated factor 6)
- TNFSF4 (TNF superfamily member 4)
- BABAM2 (BRISC and BRCA1 A complex member 2)
- PIDD1 (p53-induced death domain protein 1)
